Organism: Homo sapiens
Source: Harmonizome dataset TISSUES Text-mining Tissue Protein Expression Evidence Scores
Set type: tissue
Association: protein-tissue associations from automated text-mining of biomedical literature
Measurement: association by text-mining

Genes (49):
KRT72, UQCRC2, NENF, THBS3, CTHRC1, FAP, INSIG2, S100A2, ATP5PO, NDUFS3, DDR1, KRT17, RBP2, EMP1, ASPN, PLAUR, CRABP2, DVL1, LMO2, COL3A1, MIR17, SDHB, RUNX3, AXL, JUP,
PPIA, SPHK1, CDSN, DSP, PGR, MFGE8, ID1, S100A4, TAGLN, ESR1, LMNA, CYB5A, CALD1, KRT14, KRT8, CDH1, ABCG2, SCARB2, CYP2E1, CP, CD36, CYP3A4, ACE, SCARB1

Gene set: mammary ductal carcinoma cell
The most common type of breast cancer in women. It comes in two forms: invasive ductal carcinoma (IDC), an infiltrating, malignant and abnormal proliferation of neoplastic cells in the breast tissue, or ductal carcinoma in situ (DCIS), a noninvasive, possibly malignant, neoplasm that is still confined to the milk ducts (lactiferous ducts), where breast cancer most often originates. (BRENDA Tissue and Enzyme Source Ontology, BTO_0004851)
